Organism: Mus musculus
Source: Alliance of Genome Resources curated wild-type expression
Aspect: anatomical structure

Genes expressed here (2):
- Hoxa2 (homeobox A2): (TS20, immunohistochemistry) PMID:30268353
- Sox9 (SRY (sex determining region Y)-box 9): (TS20, RNA in situ) PMID:17586487

Structure: Reichert's cartilage condensation
Identifier: EMAPA:36318
Parent terms: is a cartilage condensation
